GO term: mitochondrial RNA catabolic process
Species: Danio rerio
Database: Gene Ontology annotations
Description: The chemical reactions and pathways resulting in the breakdown of RNA transcribed from the mitochondrial genome and occurring in the mitochondrion.
Identifier: GO:0000957
Parent terms: is a mitochondrial RNA metabolic process; is a RNA catabolic process
Child terms with annotated genes: mitochondrial mRNA catabolic process (1); mitochondrial RNA surveillance (1)
Aspect: biological process
Evidence codes: IBA biological aspect of ancestor

Genes annotated directly (1):
- c1qbp (complement C1q binding protein): involved in, IBA

Further genes annotated to more specific terms (1):
- supv3l1 (SUV3-like helicase)
